Organism: Gallus gallus
Source: Gene Ontology annotations
Aspect: cellular component
Evidence codes: IBA biological aspect of ancestor; IEA electronic annotation

Genes annotated directly (2):
- COL5A1: part of, IEA
- COL5A2: part of, IBA

GO term: collagen type V trimer
A collagen heterotrimer containing type V alpha chains; [alpha1(V)]2alpha2(V) and alpha1(V)alpha2(V)alpha3(V) trimers have been observed; type V collagen triple helices associate to form fibrils.
Identifier: GO:0005588
Parent terms: is a fibrillar collagen trimer
